Set: BMI1
Species: Homo sapiens
Database: Harmonizome dataset MSigDB Cancer Gene Co-expression Modules
Description: BMI1 proto-oncogene, polycomb ring finger.  (NCBI Entrez Gene Database, 648)
Link: http://www.broadinstitute.org/gsea/msigdb/cards/MORF_BMI1
Set type: co-expressed gene
Association: gene-gene associations by co-expression of genes across collections of microarray samples
Measurement: gene expression by microarray or RNA-seq

Genes (80):
ACAP2, AFG3L2, AP3S1, ARID3A, ARIH2, ATP11B, ATXN2L, B4GALT3, BMI1, CAD, CAPRIN1, CAPZA1, CCT4, CDKN2C, CELA2A, CNOT1, CNP, COPS2, CS, CSK, DCAF7, DGKZ, DIAPH1, DKC1, DNAJC8,
DYRK2, EIF4EBP2, ESD, GNB1, GRK6, GTF2A2, GTF2F1, HMGN4, HNRNPD, HNRNPL, INPP5D, M6PR, MGAT1, MMS19, NELFB, NUDT3, PABPN1, PAPSS1, PCBP3, PDXDC2P-NPIPB14P, PITPNM1, PLPBP, POLR2A, POM121, PPIE,
PRKCSH, PRKDC, PRPF8, PSD4, PTDSS1, RFC1, RPA2, RPN1, SEC63, SERP1, SH3BGRL, SLC43A1, SLC75A1, SMNDC1, SREBF2, SRRM1, TAFAZZIN, TCEA1, TCOF1, TIAL1, TM9SF2, TNPO3, TXLNA, UBE2D2, USP14,
VARS1, VDAC3, XPO7, ZBTB35, ZPR1
